Organism: Homo sapiens
Source: DisGeNET, curated associations
Class: Pathologic Function

Associated genes (13):
- ADA (adenosine deaminase): score 0.30; CTD; 2 papers
- ADCYAP1 (adenylate cyclase activating polypeptide 1): score 0.30; CTD; 1 papers
- ADRB1 (adrenoceptor beta 1): score 0.30; CTD; 1 papers
- AGT (angiotensinogen): score 0.30; CTD; 1 papers
- BDKRB2 (bradykinin receptor B2): score 0.30; CTD; 1 papers
- CAT (catalase): score 0.30; CTD; 1 papers
- IL1B (interleukin 1 beta): score 0.30; CTD; 1 papers
- KNG1 (kininogen 1): score 0.30; CTD; 1 papers
- LIPC (lipase C, hepatic type): score 0.30; CTD; 1 papers
- NOS2 (nitric oxide synthase 2): score 0.30; CTD; 1 papers
- PTGS2 (prostaglandin-endoperoxide synthase 2): score 0.30; CTD; 1 papers
- TAC1 (tachykinin precursor 1): score 0.30; CTD; 2 papers
- ADIPOQ (adiponectin, C1Q and collagen domain containing): score 0.30; CTD; 1 papers

Disease: Active Hyperemia
UMLS: C0333233
